hsa-miR-203
Homo sapiens, Harmonizome dataset TargetScan Predicted Conserved microRNA Targets

Link: http://www.targetscan.org/cgi-bin/targetscan/vert_70/targetscan.cgi?mirg=hsa-miR-203
Set type: microRNA
Association: target gene-microRNA associations predicted using conserved miRNA seed sequences
Measurement: association by computational motif search

Genes (860):
NUDT21, ROBO2, STEAP1, C2orf80, PIK3CA, COPS7B, KIF2A, B3GNT5, PHLDA1, CSN2, PRPS2, CCDC50, EIF5A2, TXNDC16, GRHL3, SCEL, WDFY3, ADK, RAP2A, C4orf33, VWA3B, HCCS, DAB2, SLC4A4, AFF4,
HNRNPL, PDE6D, RAPGEF1, TTC39A, MMAB, MORF4L1, COL17A1, ARHGAP42, C11orf91, RNASE4, RPAIN, HNRNPUL2, ZNF654, SCGB2A1, CEP162, CASK, TBK1, HCAR3, HCAR2, ZMYM2, DPY19L4, TAF9B, MAP3K13, CSRNP2, TDRD6,
CDHR3, WDR3, BTBD7, PEX3, TADA1, KCNK10, GNG2, GSKIP, SH3BGR, NKD1, ZNF281, GRPR, CAPS, RAB10, CFAP91, HPS3, FAM8A1, PDGFD, MORF4L2, GPATCH1, PRKAG2, MSR1, ORC2, SCFD1, NUAK1,
UBR1, NUCLEOLIN, MAP3K20, SEMA5A, ADAMTS17, IL24, GABARAPL1, KRT35, NSUN7, KCNE2, AGPS, PTP4A1, PAPSS2, SOCS3, KRT85, PLPP3, ABLIM3, CLLU1, DLG5, KAZN, SPOPL, TLL2, GPKOW, ANXA4, ATP2C1,
TNN, GMFB, ATP5MC3, BANF1, BCL7A, NPRL2, ZDHHC15, DLX5, CUL1, ABCE1, DMRT2, MEGF11, EID2, KCNQ5, PXN, DNAJC21, MED14, FOXK1, SNAI2, FAT3, EVI2B, ZC3H12D, UBP1, C11orf68, ASPH,
DORIP1, ADAMTS8, SRA1, ANKRD7, CDH10, GPAT4, DOCK10, TMEM248, BCL11B, SGTB, DGKB, ZC3H13, AFDN, AFAP1L2, PDPN, HDX, SLC30A6, FGF2, WRNIP1, PCBP2, SON, ADPGK, DENND6A, CAMTA1, COL4A4,
CLEC12B, PARP16, ZRANB2, CDV3, SMAD9, TOX3, ZNF608, PARM1, PRUNE2, NLK, VSNL1, ALG10B, ERLIN2, PARP11, NPAS4, YWHAQ, PLD2, HADHB, CLUH, PTPN1, NR1D2, IFNA2, SOX13, DUSP5, PDE6H,
RBBP5, IL15, UPF2, PKD2, GPR85, OR2L13, CEP68, ACVR2A, LPO, TEDDM1, GNG4, G6PC2, IVNS1ABP, TNRC6B, CCDC148, MLANA, AP2B1, MGAT3, INTS6, FAM114A1, TGIF2-RAB5IF, KCTD9, KRT1, BPTF, FMOD,
PAQR3, TRMT1L, PDHA1, GABRA5, SRSF10, VTI1A, HYCC2, SGK3, KHDRBS1, RAB5IF, PLEKHG3, AFF2, RERG, SLMAP, RAP1A, C8orf44-SGK3, DGCR2, NDRG3, PACS2, IRS2, EGR3, NSG1, NEDD9, ZMIZ1, CLASP2,
FOXP2, TRPV3, KAT6A, RAVER2, NOVA1, CHD9, WTAP, SRSF1, BICRAL, BCLAF3, LPIN1, OSBPL1A, PRELID3B, VIRMA, NEMF, SEC62, CITED2, BCL2L2, TARDBP, LPP, ACO2, STXBP5L, NBEA, ZNRF3, MPP3,
TCIM, AHR, SFRP1, LCOR, LDLRAD4, LARP1B, NEDD4L, GXYLT1, GLCCI1, LASP1, ATG14, SELENOT, CACUL1, ZC4H2, LIN28B, FUBP3, RIOK3, PLAA, OSBPL8, SPARC, ANKRD44, NMNAT2, FKBP5, ARID2, GLS,
RBM20, NAA30, CRACD, PIK3CD, CCNG1, WAC, SGMS2, LIFR, VAPA, ACADSB, FAM170B, RAPH1, NRG2, BMI1, RALB, DNM1L, COMMD3-BMI1, CTDSPL2, THRB, MAGI1, GOSR1, SEMA3A, RASAL2, GLI3, TCF24,
DCX, PRKAB1, RBM25, TGFB2, SCN1A, TMEM132A, HOOK3, MAP3K2, NCALD, GRSF1, PADI2, ECHDC2, KLHL15, MSL1, RGS7, SLC7A14, ANTXR2, PCSK2, PDGFRA, ZNF532, SPEN, AKIRIN1, BMAL1, DCUN1D4, RMP64,
LGALSL, NFIL3, PRKCB, HNRNPR, PCSK1, SRD5A2, SNN, PRICKLE2, OR9Q1, ASXL1, MAPK9, CREBZF, IGFBP5, SHMT1, RFX7, ANKH, CLOCK, PHF12, SOCS6, CREB3, RBM47, LNX2, GABRA1, HBP1, AKAP13,
HSPB8, TLCD5, PROSER1, AKAP6, MEX3C, ZBTB44, ID4, ZBTB46, CXorf38, C1orf122, APLP1, FJX1, ETS2, IGF2R, GLTP, GASK1B, ATP1B4, SFI1, MAP3K1, PRPF19, ELMOD1, VASH2, ANP32E, SLITRK2, APC,
USP15, GABRB2, MCCC2, ADCY9, PXDN, MBD6, CORO1C, GYS1, PAFAH1B2, KYNU, RBMS1, E2F3, APPL1, TBX3, NIPSNAP3B, PDAP1, STON1, ACSL1, TSHZ2, ZNF275, RBPMS, CCNG2, KCNJ15, OPA1, ZFHX4,
SELENON, CTSS, ATP11B, CACNG7, RCN2, PRKAB2, OLFM1, PTCH1, AMFR, C1orf210, GPHN, CNTFR, NFYA, HERC2, OLIG3, SCARB2, PNMA1, PHLDB1, HMGN2, ARID3B, SESTD1, TBC1D9B, RBM44, NXPE3, RMND5A,
ARHGEF3, MATR3, PHLDA3, CLDN1, PSMA4, YPEL4, FKBP7, ATP10D, DR1, SPTSSA, CDK13, NR5A2, SYNJ1, VPS37A, PDE3B, RNF144A, DDX6, ANKRD13C, TUSC2, SCARA5, LOX, TESK1, BAGE3, ARHGAP1, JOSD1,
BAGE2, CALML4, CCDC178, KPNB1, ZFHX3, EPHA3, EYA4, PIM3, SLC2A3, MAP3K21, FERRY3, RS1, RAB15, ZMYND11, FGD4, ANP32A, NAP1L4, PLAAT5, GTF3C3, SNX24, CRK, WDR37, FOSL2, EDA, CIT,
SYNCRIP, ZNF292, PHF19, PLD1, AMPD3, HERPUD2, SNAP91, XKR6, TCF12, CAB39, SIX3, EHF, ACVR2B, C12orf75, ZXDB, ANO8, EIF4E, AP1S2, SCCPDH, TMED10, ZSWIM4, FOXP1, SLC60A2, PBRM1, MMP24,
RTCA, SDK1, TMEM33, ZNF652, APOOL, CPNE8, SEL1L, ADAMTS6, HTR2A, U2SURP, B3GALNT2, GEMIN8, SLC24A1, VAV3, AMOT, CHD2, CAPN14, PRKCA, DNMT3B, MAPRE1, GINS4, TRIM71, UBE2K, CBL, VCF1,
DAZAP2, EBF3, TWF1, SYNC, PPP1CB, FLRT2, GPBP1L1, RPGRIP1L, IMPACT, MYOZ2, NDST3, ZDHHC20, FBXL19, PHACTR4, FAM135B, CHST7, DPH3, TCF4, INA, STAG3L4, DCUN1D3, GABBR2, CCDC141, PDSS2, NUFIP2,
EN2, CHORDC1, TLK2, LIMCH1, SBF2, SS18L1, SAV1, GDA, NALF1, CKAP2, CNNM3, SUDS3, SLC25A23, TASOR, SLC26A9, RHOQ, MAN1A2, ASB4, SETBP1, TNFRSF8, SLC2A13, SRC, PPM1A, EBF1, TXLNG,
MAPK1IP1L, FOXK2, ACSL3, HOMER1, PPP1R12A, FAM117B, MAFB, NRG1, ACTR10, AK4, VEGFA, RAB27B, TRPV4, DIO2, DGKZ, MON2, CUL2, ZFP1, DUT, FOXJ3, SPTBN1, GP5, ANGPTL1, SLC28A3, UBE2I,
ITGA2, SCAF11, CREB1, ANKRD17, TADA2B, MAPK10, NAA50, PITPNB, TASL, PHKA1, RNF38, SP4, THSD7A, OVOL1, INSIG1, PPTC7, TRAPPC6B, SLC12A5, BAHD1, HLA-DOA, KDF1, RPL23A, LAMP2, RSPO1, SLC39A1,
CLSTN3, LCORL, DNAJC24, SLC5A12, RWDD4, SSBP3, FBXO11, JMY, SPATA13, ARSB, PPM1E, ZNF148, IMPA1, ZMYM4, TRAM2, ITPR2, SZRD1, ZBTB7B, AKIRIN2, TBC1D15, CAPRIN1, TFAP2B, ADAMTS15, TP63, EPC2,
SLC10A2, LIN7C, SLC22A23, SIK2, UCHL5, TNPO1, KIRREL2, PARP8, CYP8B1, MYO5A, RTKN2, PCDH10, BIRC5, GPR180, FBXO45, CDKL2, MAST4, PDE4D, TMEM182, RLIM, MYEF2, TENT4B, DYRK1A, NUMBL, APBB2,
TRPS1, GID8, GPR155, MBNL3, SLC16A2, TFDP2, SUSD6, HBEGF, PCDH19, CCNY, ELL2, RAB31, ETV1, BLTP3A, ZNF236, DNAJC14, TMEM178B, RASGRF1, COX10, XPO4, DNAL1, MBNL1, ANKRD52, STX16, SCN9A,
TRIM2, IRAG1, STN1, SLC24A2, ELOVL6, PTPRB, ZNF592, VAMP1, SLCO3A1, SRSF12, SIK1, GALNT7, LRATD1, XYLT1, LRRTM2, ELK4, PPM1D, ADAMTS5, ARHGAP32, PRKCI, BMERB1, FAM13A, PHC3, SLC12A2, ESR1,
HS6ST3, CDH6, NRBP2, CLTC, IPO7, SMU1, LAMC1, ZEB1, DCP2, RUNX2, SRSF3, BSN, STAC2, FBXO28, TRA2B, OCLN, SLC25A36, SV2B, MKLN1, MIDN, ADGRL1, VGLL4, PTPN3, CPEB4, MRTFB,
ZNF106, VCPIP1, NEGR1, ELMOD2, CBX5, ZCCHC14, PLAGL2, SOCS7, AAK1, FAM120C, UBASH3B, GDAP1, SPTY2D1, DENND11, ABL1, RSKR, ERICH3, PTGS1, HNRNPA2B1, ARID1B, MEF2C, TMEM237, CFAP44, ZNF831, CREBRF,
WWC3, SLC30A7, ATM, NPR3, SENP5, FGF5, ENAH, KCTD16, PCLO, ACSL6, SETD7, KIAA0930, ATP2B1, GOLM2, TMOD2, SMAD3, HYCC1, LRAT, FASTKD2, KCMF1, LUZP2, GPR26, DNAJC27, BEND4, ADARB2,
DICER1, MCTP2, CABP7, FGL2, NFIB, SAMD5, ZNHIT6, GRK3, CACNA1E, ZNF704, ARFGEF3, TMEM242, DCUN1D5, EDNRA, COX15, TOR1AIP2, RAB3B, FBXO44, PRKX, PURB, AMOTL1, ITGAV, RAB22A, KCNN3, INO80D,
HTR2C, RSBN1, DCP1A, TNRC6C, RUNX1T1, MYLK4, NXPH3, RIOX2, ANKRD13B, RPRD2, PAIP2B, SLC39A9, SMURF1, RGS5, SEMA6A, SNX13, DCC, TRERF1, ST8SIA4, METTL8, STRN, FBXL20, PRELP, ILDR2, GATC,
N4BP3, AFG2A, AKT2, STRBP, NSL1, GALNT10, PALM2AKAP2, PDK3, DIXDC1, DGKE
